# MAPK7

Organism: Homo sapiens
Source: miEAA, miRTarBase mature

microRNAs (16):
- hsa-miR-143-3p
- hsa-miR-200b-3p
- hsa-miR-200c-3p
- hsa-miR-2054
- hsa-miR-24-3p
- hsa-miR-296-3p
- hsa-miR-369-3p
- hsa-miR-374a-5p
- hsa-miR-374b-5p
- hsa-miR-429
- hsa-miR-4803
- hsa-miR-548c-3p
- hsa-miR-5692b
- hsa-miR-5692c
- hsa-miR-744-5p
- hsa-miR-8084
